Compound: KINETIN RIBOSIDE
Species: Homo sapiens
Database: Probes & Drugs

Targets (4):
- LMNA (lamin A/C): biochemical pActivity 5.6
- MITF (melanocyte inducing transcription factor): cellular pActivity 5.41
- PAX8 (paired box 8): cellular pActivity 5.62
- TP53 (tumor protein p53): biochemical pActivity 4.9
